Organism: Xenopus tropicalis
Source: Gene Ontology annotations
Aspect: biological process
Evidence codes: IBA biological aspect of ancestor; IEA electronic annotation; ISS sequence or structural similarity

Genes annotated directly (7):
- ccp110 (centriolar coiled-coil protein 110kDa): acts upstream of or within, IEA
- atxn10 (ataxin 10): acts upstream of or within, ISS
- birc6 (baculoviral IAP repeat containing 6): acts upstream of or within, IEA
- becn1 (beclin 1, autophagy related): acts upstream of or within, ISS
- pin1 (peptidylprolyl cis/trans isomerase, NIMA-interacting 1): acts upstream of or within, IEA
- klhl13 (kelch like family member 13): acts upstream of or within, IEA | involved in, IBA
- rab11fip4 (RAB11 family interacting protein 4 (class II)): acts upstream of or within, ISS | involved in, IBA

Genes annotated directly: involved in, IBA (5):
aurkb, rab11fip3, rab11fip4l, aurka, entr1

Further genes annotated to more specific terms (6):
cdc14b, cspp1, map10, ankrd53, cdc14a, map9

GO term: regulation of cytokinesis
Any process that modulates the frequency, rate or extent of the division of the cytoplasm of a cell and its separation into two daughter cells.
Identifier: GO:0032465
Synonyms: regulation of cell cycle cytokinesis
Parent terms: is a regulation of cell cycle process; is a regulation of cell division
Regulates: regulates cytokinesis
Child terms with annotated genes: negative regulation of cytokinesis (1); positive regulation of cytokinesis (5); regulation of mitotic cytokinesis (2)
